Gene set: Duvenhage lyssavirus glycoprotein (gene: G)
Species: Homo sapiens
Database: Enrichr library Virus-Host PPI P-HIPSTer 2020
Set type: human proteins that interact, or are predicted to interact, with a virus or viral protein
Resource: http://phipster.org/

Genes (17):
YWHAG, CTNNB1, ITGA4, SRC, YWHAH, MSN, EP300, YWHAB, YWHAZ, CSNK2A1, FN1, GRB2, STAT1, BRCA1, SFN, YWHAE, YWHAQ
